Regulator: Ell2 (elongation factor for RNA polymerase II 2)
Species: Mus musculus
Database: RegNetwork

Targets (2):
Cdk9 Eloa
